Organism: Drosophila melanogaster
Source: Alliance of Genome Resources disease annotations
Evidence codes: IEA electronic annotation

Associated genes (2):
- Lam (Lamin): implicated via orthology, IEA based on LMNA (Hsa)
- LamC (Lamin C): implicated via orthology, IEA based on LMNA (Hsa)

Disease: dilated cardiomyopathy-hypergonadotropic hypogonadism syndrome
A syndrome characterized by dilated cardiomyopathy and hypergonadotropic hypogonadism that has material basis in heterozygous mutation in the LMNA gene on chromosome 1q22.
Identifier: DOID:0111584
Synonyms: cardiogenital syndrome; cardiomyopathy with primary testicular failure; congestive cardiomyopathy-hypergonadotropic hypogonadism syndrome; congestive cardiomyopathy with hypergonadotropic hypogonadism; congestive or dilated cardiomyopathy with hypergonadotropic hypogonadism; dilated cardiomyopathy with hypergonadotropic hypogonadism
Parent terms: is a autosomal dominant disease; is a dilated cardiomyopathy; is a gonadal dysgenesis; is a syndrome; is a Laminopathies
